Disease: varicocele
Species: Homo sapiens
Database: Alliance of Genome Resources disease annotations
Description: A condition characterized by the dilated tortuous veins of the SPERMATIC CORD with a marked left-sided predominance. Adverse effect on male fertility occurs when varicocele leads to an increased scrotal (and testicular) temperature and reduced testicular volume.
Identifier: DOID:12337
Synonyms: scrotal varices; Varicoceles
Parent terms: is a vascular disease; is a male reproductive system disease; is a pelvic varices
Evidence codes: IEA electronic annotation; IEP expression pattern

Associated genes (10):
- CASP9 (caspase 9): marker via orthology, IEA based on Casp9 (Rno)
- FAS (Fas cell surface death receptor): marker via orthology, IEA based on Fas (Rno)
- HIF1A (hypoxia inducible factor 1 subunit alpha): marker via orthology, IEA based on Hif1a (Rno)
- HMOX1 (heme oxygenase 1): marker, IEP PMID:15878918
- HSP90AA1 (heat shock protein 90 alpha family class A member 1): marker via orthology, IEA based on Hsp90aa1 (Rno)
- HSP90AA4P (heat shock protein 90 alpha family class A member 4, pseudogene): marker via orthology, IEA based on Hsp90aa1 (Rno)
- HSPD1 (heat shock protein family D (Hsp60) member 1): marker via orthology, IEA based on Hspd1 (Rno)
- IL1A (interleukin 1 alpha): marker via orthology, IEA based on Il1a (Rno)
- IL1B (interleukin 1 beta): marker via orthology, IEA based on Il1b (Rno)
- PDCD10 (programmed cell death 10): marker via orthology, IEA based on Pdcd10 (Rno)
